Organism: Aspergillus nidulans FGSC A4
Source: Gene Ontology annotations
Aspect: biological process
Evidence codes: IEA electronic annotation

Genes annotated directly: involved in, IEA (4):
ANIA_02719 ANIA_06405 ANIA_06470 ANIA_08969

GO term: peptidoglycan catabolic process
The chemical reactions and pathways resulting in the breakdown of peptidoglycans, any of a class of glycoconjugates found in bacterial cell walls and consisting of long glycan strands of alternating residues of beta-(1,4) linked N-acetylglucosamine and N-acetylmuramic acid, cross-linked by short peptides.
Identifier: GO:0009253
Synonyms: murein catabolic process; murein catabolism; peptidoglycan breakdown; peptidoglycan catabolism; peptidoglycan degradation
Parent terms: is a peptidoglycan metabolic process; is a glycosaminoglycan catabolic process
